# kainate selective glutamate receptor activity

Organism: Homo sapiens
Source: Gene Ontology annotations
Aspect: molecular function
Evidence codes: IBA biological aspect of ancestor; IDA direct assay; IEA electronic annotation; NAS non-traceable author statement; TAS traceable author statement

An ionotropic glutamate receptor activity that exhibits fast gating by glutamate, acts by opening a cation channel permeable to sodium and potassium, and for which kainate is an agonist.

Genes annotated directly (5):
- GRIK1 (glutamate ionotropic receptor kainate type subunit 1): enables, TAS PMID:10580501; IDA PMID:9335499; IBA; IEA
- GRIK2 (glutamate ionotropic receptor kainate type subunit 2): enables, IDA PMID:15537878; TAS PMID:7536611; IBA; IEA
- GRIK3 (glutamate ionotropic receptor kainate type subunit 3): enables, IDA PMID:7719709; IBA; IEA
- GRIK4 (glutamate ionotropic receptor kainate type subunit 4): enables, TAS PMID:8263508; IBA
- GRIK5 (glutamate ionotropic receptor kainate type subunit 5): enables, IDA PMID:1321949; IBA; IEA

Complexes and other annotated entities (17):
- GLUK1-GLUK4 glutamate ionotropic kainate-type receptor complex: enables, NAS PMID:34706237
- GLUK3-GLUK5 glutamate ionotropic kainate-type receptor complex: enables, NAS PMID:34706237
- GLUK2-GLUK3 glutamate ionotropic kainate-type receptor complex: enables, NAS PMID:34706237
- GLUK1-GLUK2 glutamate ionotropic kainate-type receptor complex: enables, NAS PMID:34706237
- GLUK1-GLUK5 glutamate ionotropic kainate-type receptor complex: enables, NAS PMID:34706237
- GLUK1-GLUK2-GLUK3-GLUK4 glutamate ionotropic kainate-type receptor complex: enables, NAS PMID:34706237
- GLUK1-GLUK3-GLUK4 glutamate ionotropic kainate-type receptor complex: enables, NAS PMID:34706237
- GluK1 glutamate ionotropic kainate-type receptor complex: enables, IDA PMID:22425692
- GLUK1-GLUK2-GLUK4 glutamate ionotropic kainate-type receptor complex: enables, NAS PMID:34706237
- GLUK2-GLUK4 glutamate ionotropic kainate-type receptor complex: enables, NAS PMID:34706237
- GLUK1-GLUK3-GLUK5 glutamate ionotropic kainate-type receptor complex: enables, NAS PMID:34706237
- GLUK2-GLUK5 glutamate ionotropic kainate-type receptor complex: enables, NAS PMID:34706237
- GLUK1-GLUK2-GLUK5 glutamate ionotropic kainate-type receptor complex: enables, NAS PMID:34706237
- GLUK1-GLUK2-GLUK3-GLUK5 glutamate ionotropic kainate-type receptor complex: enables, NAS PMID:34706237
- GLUK3-GLUK4 glutamate ionotropic kainate-type receptor complex: enables, NAS PMID:34706237
- GluK2 glutamate ionotropic kainate-type receptor complex: enables, IDA PMID:34739836
- GLUK1-GLUK3 glutamate ionotropic kainate-type receptor complex: enables, NAS PMID:34706237

Identifier: GO:0015277
Parent terms: is a glutamate-gated receptor activity; is a potassium channel activity; is a ligand-gated sodium channel activity
